PTGFRN
Homo sapiens, miEAA, miRTarBase mature

microRNAs (52):
hsa-miR-7111-3p hsa-miR-20b-5p hsa-miR-23b-3p hsa-miR-15a-3p hsa-miR-3922-5p hsa-miR-130a-5p hsa-miR-20a-5p hsa-miR-526b-3p hsa-miR-5196-5p hsa-miR-767-3p hsa-miR-877-3p hsa-let-7b-5p hsa-miR-3185 hsa-miR-4438 hsa-miR-4522 hsa-miR-877-5p hsa-miR-615-3p hsa-miR-1972 hsa-miR-6812-3p hsa-miR-6828-3p hsa-miR-23c hsa-miR-2115-3p hsa-miR-6852-3p hsa-miR-499a-3p hsa-miR-330-3p
hsa-miR-499b-3p hsa-miR-1236-3p hsa-miR-23a-3p hsa-miR-106a-5p hsa-miR-6780a-3p hsa-miR-17-5p hsa-miR-106b-5p hsa-miR-4747-5p hsa-miR-7112-5p hsa-miR-6502-5p hsa-miR-93-5p hsa-miR-3909 hsa-miR-30a-5p hsa-miR-92a-3p hsa-miR-6881-3p hsa-miR-519d-3p hsa-miR-1301-5p hsa-miR-371a-3p hsa-miR-7151-3p hsa-miR-6728-3p hsa-miR-218-5p hsa-miR-5197-3p hsa-miR-18a-3p hsa-miR-6835-3p hsa-miR-139-5p
hsa-miR-554 hsa-miR-24-3p
